Organism: Homo sapiens
Source: Harmonizome dataset CCLE Cell Line Gene Mutation Profiles
Set type: cell line
Association: gene-cell line associations by mutation of gene in cell line
Measurement: gene mutation by hybrid capture sequencing

Genes (61):
- ITGA5 (integrin subunit alpha 5)
- TNRC6B (trinucleotide repeat containing adaptor 6B)
- ADGRG4 (adhesion G protein-coupled receptor G4)
- BRCC3 (BRCA1/BRCA2-containing complex subunit 3)
- NCOA3 (nuclear receptor coactivator 3)
- NUTM1 (NUT midline carcinoma family member 1)
- BCR (BCR activator of RhoGEF and GTPase)
- GLI2 (GLI family zinc finger 2)
- MYH1 (myosin heavy chain 1)
- MARK1 (microtubule affinity regulating kinase 1)
- NPAT (nuclear protein, coactivator of histone transcription)
- BRAF (B-Raf proto-oncogene, serine/threonine kinase)
- ALPK1 (alpha kinase 1)
- MAP3K4 (mitogen-activated protein kinase kinase kinase 4)
- ADAM28 (ADAM metallopeptidase domain 28)
- VEGFC (vascular endothelial growth factor C)
- MAP3K1 (mitogen-activated protein kinase kinase kinase 1)
- CTBP2 (C-terminal binding protein 2)
- VEGFD (vascular endothelial growth factor D)
- LAMA1 (laminin subunit alpha 1)
- PRKDC (protein kinase, DNA-activated, catalytic subunit)
- PAX3 (paired box 3)
- TRIM33 (tripartite motif containing 33)
- MTCP1 (mature T cell proliferation 1)
- GRIA3 (glutamate ionotropic receptor AMPA type subunit 3)
- CLTCL1 (clathrin heavy chain like 1)
- LRRC7 (leucine rich repeat containing 7)
- BUB1 (BUB1 mitotic checkpoint serine/threonine kinase)
- VPS13B (vacuolar protein sorting 13 homolog B)
- EIF2S1 (eukaryotic translation initiation factor 2 subunit alpha)
- TMEM200A (transmembrane protein 200A)
- ACACA (acetyl-CoA carboxylase alpha)
- GRAMD1B (GRAM domain containing 1B)
- ADAM17 (ADAM metallopeptidase domain 17)
- MAP3K14 (mitogen-activated protein kinase kinase kinase 14)
- ITPR2 (inositol 1,4,5-trisphosphate receptor type 2)
- ALPK2 (alpha kinase 2)
- MMP1 (matrix metallopeptidase 1)
- FGF4 (fibroblast growth factor 4)
- DAPK1 (death associated protein kinase 1)
- TTN (titin)
- RIMS2 (regulating synaptic membrane exocytosis 2)
- ILK (integrin linked kinase)
- CNTN5 (contactin 5)
- CAMK1D (calcium/calmodulin dependent protein kinase ID)
- ETV1 (ETS variant transcription factor 1)
- TRRAP (transformation/transcription domain associated protein)
- GUCY2C (guanylate cyclase 2C)
- NCAM1 (neural cell adhesion molecule 1)
- OBSCN (obscurin, cytoskeletal calmodulin and titin-interacting RhoGEF)
- PTEN (phosphatase and tensin homolog)
- CLK4 (CDC like kinase 4)
- PRRX1 (paired related homeobox 1)
- MAML3 (mastermind like transcriptional coactivator 3)
- LZTR1 (leucine zipper like post translational regulator 1)
- ROS1 (ROS proto-oncogene 1, receptor tyrosine kinase)
- RPS6KA5 (ribosomal protein S6 kinase A5)
- TG (thyroglobulin)
- AAK1 (AP2 associated kinase 1)
- BRCA1 (BRCA1 DNA repair associated)
- MLLT3 (MLLT3 super elongation complex subunit)

Set: UACC62
